GO term: estradiol binding
Species: Candida tropicalis MYA-3404
Database: Gene Ontology annotations
Description: Binding to estradiol.
Identifier: GO:1903924
Parent terms: is a steroid binding
Aspect: molecular function
Evidence codes: IEA electronic annotation

Genes annotated directly (1):
- CTRG_02606 (pleiotropic drug resistance family ABC transporter): enables, IEA
